GO term: endothelin receptor activity
Species: Danio rerio
Database: Gene Ontology annotations
Description: Combining with endothelin and transmitting the signal across the membrane by activating an associated G-protein; promotes the exchange of GDP for GTP on the alpha subunit of a heterotrimeric G-protein complex.
Identifier: GO:0004962
Parent terms: is a G protein-coupled peptide receptor activity
Aspect: molecular function
Evidence codes: IBA biological aspect of ancestor; IEA electronic annotation

Genes annotated directly (3):
- ednrba (endothelin receptor type Ba): enables, IEA
- ednrbb (endothelin receptor type Bb): enables, IEA
- ednrab (endothelin receptor type Ab): enables, IEA; IBA
